ES-2
Homo sapiens, Harmonizome dataset Klijn et al., Nat. Biotechnol., 2015 Cell Line Gene Expression Profiles

Set type: cell line
Association: gene-cell line associations by differential expression of gene across cell lines
Measurement: gene expression by RNA-seq

High expression (680):
TEX56P, ECI2, NMT2, LIAS, CEP57, TOMM34, NOP14, TACC3, BABAM2, DYNC2H1, NOP14-AS1, AOX1, LAS1L, TBC1D23, GNPDA2, ASB1, SLC30A9, SSR3, FAM86C1P, MOK, LRRFIP2, ARHGAP42, SLBP, UACA, CETN3,
TFPI, SUCLG2, MAP7D3, CREB3L2, SPATS2, NUDT5, STIP1, DCUN1D5, KLHL10, CTPS2, DHCR7, CCN2, PFDN1, TMEM129, SRFBP1, METTL27, RAB3B, CUL2, TCEAL8, YAP1, PRKAG2, ADD1, FRA10AC1, FAM171A1, SKIC3,
DNMBP-AS1, LOC649330, HNRNPCL1, DNMBP, ADORA2B, SMURF2, USP14, LINC01547, RGS10, OSGEPL1, TMEM33, COPG2, LDHC, LOC100294033, LOC100288181, LOX, GUF1, SPRY2, PRIM2, PRR11, ADAMTS6, ACO1, MAP3K7CL, SUPT3H, EFL1,
PEAR1, ARL2, ANAPC13, FEZ2, RGMB-AS1, ECD, ENTPD3, PSMD10, TRMT5, HEATR6, RFC1, MYOF, LY6K, THOC1, FOCAD, RECQL, DOCK4, TCEAL1, LOC399815, ARHGAP18, RIOK2, CDC123, APOOL, UAP1, TRIM78P,
LNP1, BTBD8, LOC257396, ELK3, SCARNA22, NBPF10, FAR2, RGMB, FARSB, FIG4, KIF18A, ARL2-SNX15, SNORA23, MSN, PDS5A, MACF1, QSOX1, FLJ42351, ENPP1, RAP1GAP2, NADSYN1, STARD13, NAV3, TAMM41, BEX3,
ZNF485, FOXP1, C11orf68, ANKRD26, TRDMT1, FBXW11, HBEGF, POLR3A, MACIR, TRIM52-AS1, LOC100507316, CCNH, TSGA13, IGF2BP2, GTF2H3, IPO7, NF2, LACTB, TRIM5, PUS7L, PGM5P2, LOC100506606, VEPH1, CEP126, CEP41,
ASAP1, MCFD2, LPIN2, EHD4, PLAT, BACH1, PYROXD1, LRRC17, KIAA1549L, CEP63, ARHGAP29, ARHGAP24, ABHD14B, CPED1, CATSPER1, ERCC6L, FADD, SHROOM2, MIS12, LOC727896, RUMY2, TCAF1, ZNF23, TCEAL9, SRBD1,
CCN1, SLC4A7, TMEM123, FBXO24, KIF20B, MORF4L2, MIR1178, WDR36, TMEM107, TRIM34, RABGGTB, ALG10B, STX1B, TMEM158, FBXL4, MTMR2, MIR564, NKIRAS1, ANO10, XRN2, CEP290, FAM24B-CUZD1, TMEM42, APLN, TRIQK,
SMTN, SNORD67, HAUS6, SEC61A2, ARHGEF28, ZRANB3, FAM114A1, PLAUR, TBC1D8B, CHORDC1, POLR3G, APBB2, CFAP45, GNL2, EXTL2, BCCIP, MOCS2, DDAH1, BUB3, YES1, EPG5, GTPBP4, MTAP, HMGA1, HMGN5,
CISD1, ZNHIT6, LTO1, GBE1, ZSWIM6, AASS, LOC100129216, NUDC, MORF4L2-AS1, SFT2D1, TTK, GTF3C3, KLHL9, PPP2R2D, RCN3, RIN2, REP15, CMSS1, MTCL1, NEXN, AP2B1, SMNDC1, EIF2AK4, FGGY, MYEOV,
SCARF1, VIRMA, PIGK, ACSL4, SPRED1, NOC3L, UBE2K, RAB41, RAB8B, KIAA0586, ZZZ3, TBC1D5, EMP1, RASA2, EEF1E1-BLOC1S5, NBPF8, DNAJC18, LOC728730, RPP30, DNAAF4, LINC02693, RASGRF1, EEF1E1, CTTN, ENTPD3-AS1,
AKAP12, NDC80, ADK, NUDT2, UROD, CHM, IDI2, TSLIG3B, RAB13, ANGPT2, MOSMO, CDC42EP3, ATL3, USP13, SATL1, BIRC2, UBE2W, TSLIG3A, FMN1, RPF2, TRIM6-TRIM34, WDR12, ORC3, SNORD80, WDR35,
SNAPC1, DEPDC1, SIX1, QTGAL, BMAL2, MC1R, PGM2, SLC38A6, CASS4, SERPINE1, FAM216A, GLIDR, SLC24A1, TOPORS, C11orf16, NUS1, ZNF438, SLC13A3, TNFRSF10D, EME1, SEC23IP, RPL26, PEX6, PPP3CB, DCP1B,
GBF1, SEC22B, ATR, POLR1F, PRSS12, NPAS2, DHX33, ASAH2B, WNK4, TPCN2, CEP152, CD302, EEA1, SBF2, DCAF13, KYAT1, PUM3, CALM2, JRKL, VAPA, ABL2, LOC100506860, AP3M1, NUP88, TAF9B,
RBM43, MTREX, PAK1IP1, CTDNEP1, UFL1, DNAJB6, LARS1, EIF5B, FKBP1A, FJX1, ENOSF1, TRAM2-AS1, MMS19, DDR2, FASTKD2, C6orf120, C10orf88, INTS13, SRPK1, DDX50, METTL9, KIF4A, RABL3, RMND1, PRKCA,
C5orf34, ZFC3H1, CKAP2L, TTLL11, HYKK, GLIS3, ATXN2, SREK1IP1, ESF1, SDCCAG8, SNHG16, NR3C2, CEP120, INTS2, ERRFI1, CCDC77, AGPAT4, THNSL1, LETM2, PLCE1, GOLT1B, CATSPERH, FXR1, PLCB1, RIPK2,
MBLAC2, LOC654342, EYS, SNORD118, CCT8, GNPNAT1, NBAS, SDHAF4, RDH11, RPS6KA2, ZMYND8, FOSL1, RASA1, ZMYM1, UBLCP1, RLIM, LINC00630, TUBB6, CDC27, BCL2A1, SNORD98, DPH5, PLS3, HSP90AB1, LOC100506804,
PCOLCE-AS1, POLM, TDP1, ARMCX5-GPRASP2, HEBP1, RAD51B, NOTCH2NLA, DIAPH2, RRAS2, NT5E, RPL7L1, ZEB1, SH3BP2, RAI14, LOC100507462, NUDT13, CHIC1, ARB2A, ANKRD28, GPR3, E2F7, PLOD2, CATSPER2P1, PGM3, TTC33,
PPFIA1, PFAS, INCA1, C18orf54, NSMAF, DUS4L, BLOC1S5, MMS22L, CLMP, RAB23, BCL10, DTWD1, CSNK1G3, SNORD12C, ELOC, ST7L, IMPA1, VAMP4, ATXN7L1, GPRASP2, NSD2, ARHGEF9, ZNF451, NSUN6, AFAP1,
ENG, EIF4A2, ZNF26, DYNC1I2, RBL2, B3GNT1, KCNAB1, CD274, ALG13, SMAD5, COA1, PCOLCE, CFAP251, UBE2D1, PDZD11, EXOC2, SASH1, NMD3, NEDD1, GMPS, HERC4, CDK7, SWI5, CPNE3, ANPEP,
CEP57L1, HGS, TMEM209, FUT8, NUP205, MPHOSPH6, SEMA7A, SF3B6, SF3B2, NUP37, MEAK7, ZCWPW2, NUBPL, TFB1M, HACL1, GPAM, MRPL33, SP100, TNFRSF6B, HTT, IFTAP, GLRX, LDHB, SF3A3, RWDD2B,
NTAQ1, LOC81691, PFKP, FKBP7, C14orf93, LRRC34, ITGA10, EIF3D, WBP11, TCEAL3, ARHGEF26, TATDN1, PRDM4, CEP170, RBFOX2, PMS1, TM4SF1, SEH1L, USP40, SHBG, SIX4, NCAPD2, RND3, GSDME, GLTP,
CYB5D2, CIBAR1, ELOA-AS1, THADA, DUSP5, AURKB, ZNF25, CLTC, ARSK, SRR, EVI5, NRGN, LOC100507507, GEM, KLHL5, AP1M1, TCAF2, NPRL3, USP10, BMS1, WHAMMP3, CCZ1, CHRAC1, IFT172, RNASEK,
PRKAG1, DHX29, TPP1, DOCK10, RPL26L1, HACE1, DPH6, SACS, EMC2, MIOS, SNX33, COX7B, FKBP11, MAP4, STAM2, CENPH, BST1, TMEM232, MAGI1, PALM2AKAP2, ZW10, METTL4, TOMM70, CRADD, TASOR,
CIT, RAD18, JCAD, PDE4DIP, GOLGA4, CNTLN, CTNNAL1, ST3GAL3, EBNA1BP2, REPS1, LARP6, SPIRE1, PRH1, LOC100268168, RALBP1, SPATA7, ACTR1A, ZNF280D, ZDHHC7, MANEA, TTC12, LSM5, CTSK, FRMD4A, RHBDD1,
SNORD103B, KCTD18, CDK17, KLRG1, CLMN, NUDT12, RLIG1, CYP20A1, PRKACB, ABHD5, RNY5, STRADB, LOC100506634, WDR19, LYRM7, TMEM263, MAML2, CARD8, PALS2, NUDCD1, APPBP2, SAP130, ATG4C, HOXB9, GCFC2,
BBS10, PLGRKT, BNIP3, CCNY, KIF15, FBXO36, TCEAL4, IL12RB2, DCLRE1C, SMC3, BBX, AXL, PTGDR2, SNHG28, UBASH3B, SNORD100, ZC3H6, PIK3R4, RNASEK-C17orf49, PDGFC, FLJ37201, MNAT1, POU2F2, IQCH, DUSP1,
OSCAR, NR2F2, MEN1, METTL8, KIN

Low expression (702):
CA14, LOC100134368, ZNF385C, LMNTD2, DNAH10, RIBC1, WWOX, NUDT14, MIR4728, TFEB, SLC29A3, MATN1-AS1, PTPRU, MAGIX, C15orf62, STXBP2, MYL5, PIK3C2B, FGF11, CACFD1, TMEM38A, ATP6AP1, CDCP2, CHRNB2, PNKP,
DHDH, IL11RA, SLC34A3, MTHFR, MMP15, LINC00987, TRAF4, NAALADL1, SRPK3, MYO15B, DUOX1, MAZ, APH1A, FAAH, CYP2D6, NAA60, LOC100049716, ZBTB42, KAZN, LDB3, SNORD38B, LOC692247, MUSTN1, NOXO1, PATJ,
MIR4258, RDH13, LOC100653137, DTX4, CELSR1, RHBDD2, OPLAH, DGCR6, LRRC70, MKRN2OS, CDKN1C, FBXL16, CCDC183, FOXO6, PGAP3, RABIF, ADCY5, GNAL, LMF1, ZACN, ECH1, IRF5, TTC39A, SPATA32, TET3,
LOC100129924, RAD9A, FAM117A, CHD5, JAG2, LOC339666, FAM222A, FAM47E, GPX3, PPIL2, ID2, DENND6B, ACOT11, LOC100293044, C19orf47, DBP, DUSP8, RAB4B-EGLN2, ZDHHC11, PCGF3, RCC2, TMEM51-AS1, ALPK3, GRTP1, LOC100506114,
RHBDL1, LOC100130548, PHPT1, HSD17B10, AMIGO3, CXADR, H2AC6, SLC12A7, CCDC24, ZNF576, SNORD119, ZNF35, CPT1A, L3MBTL2, CDIPT, CHADL, H4C16, RHPN1, DCAF13P3, NUP210, LOC341056, ITGAM, ZNF571, THAP7, ATXN1L,
DDX49, SCO2, HPD, LOC100130093, DCST2, CREBZF, CCDC97, INSR, SPON2, SYNGR3, LOC100130331, JMJD4, JUP, SLC9B1, FAM184B, SLC25A23, CXXC5, YPEL1, TEF, RIMS3, FAM120AOS, EGLN2, CCDC87, DCTN5, ANAPC2,
ABHD16A, USF2, SERHL, ARF5, ZNF117, UBAP1L, EFNA1, TUBA8, IFI30, SMAD7, MYBL2, KEAP1, STRN4, AP1G2, LOC148709, LINC00933, MYLK2, NDUFB11, ATP8B5P, LOC100507258, RIPOR3, CDC42BPG, NCAPH2, STIM2, ERBB2,
AIFM3, SBK1, TSTD1, TSSC4, DRD4, PLCG2, PRDM11, USP37, CDH23, ATF5, PSENEN, MATK, DVL3, LIMK2, PRKCZ, USP2, RASSF5, JUND, COQ8B, LAGE3, FRK, MIR4453, NEDD9, SEPTIN3, RHBDD3,
EXOC7, FHDC1, ATP6V1G1, SSC4D, CYTH1, LAG3, ZNF383, ATAD2B, SLC22A23, MAEA, NRG4, SUSD6, ATXN7L3, MAST1, B3GNT9, CYSRT1, TMEM45B, JUNB, ERV3-1, ZNF532, RASIP1, MYORG, ZBTB7B, CCDC183-AS1, ZSCAN31,
IL17RE, LOC100506504, ZNF468, PUSL1, SSNA1, ID2-AS1, CA11, ANKRD13B, CASZ1, ODAD1, DNAJB2, PLXNB1, NDUFC2-KCTD14, IBA57, ELAPOR1, UBXN11, PIK3AP1, TAGLN, ATP2A3, ZNF140, PTPRCAP, CIAO3, SLC4A11, CACNA2D2, MAN2A2,
MIR548AA1, ZNF680, PTK6, SGK2, CADM4, ADAP1, LOC100130547, FAM3A, LINC00539, SLC25A18, MIR4517, NKIRAS2, ALDH3A2, SYP, ABCA7, HIPK3, RUSC1, ADAMTS7, ZFP14, GIGYF2, PICK1, GCHFR, FBXW5, MPIG6B, SPNS1,
PRMT2IP, MGC15705, TMEM229B, RAPGEF4, HEXIM1, ALS2CL, CRACR2B, FUT2, E2F2, RBFOX3, SNORD23, LOC654841, TUBA4A, HCN3, ZNF888, POU5F1, ZNF641, TDG, ANKRD10, CBX8, PRR19, CTBP1-AS, MAN2B2, MRPL53, RASSF7,
RFX2, RAB3D, ZNF816, MIR3153, EME2, CCT6A3P, C17orf107, LOC732360, PVRIG, LOC100132287, ZNF420, TEN1-CDK3, ZNF260, SLC51A, LOC90784, PNPLA7, SLC35A2, MRPL38, MST1P2, INAFM1, NDUFC2, ABLIM1, PRKD2, EXOC3L1, ZNF69,
TCP10L, H2AC7, LOC653712, AKT2, B4GALNT3, PLXNA3, CREG1, TCAP, CFAP410, ZNF219, AQP1, SLC44A4, TSSK2, ECE2, FTH1, IRGQ, ARAF, LCK, KCNH4, ZNF592, GJD3, LITAF, DNAAF1, GNAZ, EBP,
MTRNR2L1, MIR4751, GRIN1, RIPK4, NGEF, CLPTM1, CRABP2, STAT3, DGKZ, CARHSP1, ANTKMT, CHMP6, PRKRIP1, NUDT16L1, SYTL1, EPS8L1, H2BC21, ABCC6, QNG1, LOC729737, SNORD50A, GPRC5B, BICDL1, DGCR2, KANSL2,
SNX11, ASIC3, IQCE, TMEM86A, ITIH4, COX7A1, ACAD8, TYMP, NSUN5, ESR2, RPSAP9, LYPLA2, CYP51A1-AS1, TMPRSS6, INPP5J, C1orf122, ZNF44, ZNF324, EPS8L2, ZFAND5, ISCA1, PSEN1, PLXNB2, TTYH1, MIR25,
TNXB, ELOB, MYO15A, RBM42, CCDC154, NEBL, MYADML2, TP53TG5, HLA-G, LPIN3, MUL1, HLA-DOB, ATG4B, ARHGAP45, MFSD11, SNORD97, TGIF2-RAB5IF, TAMALIN, GARIN5A, FGD4, SNX4, SRCIN1, MED29, ZSCAN25, NATD1,
NDUFS8, ANO8, SLC67A2, NHSL3, CYTH2, KCNQ4, CISD2, ORMDL2, LRRC37A4P, PGAM2, TRIM17, PPP1R37, TOR3A, ABHD15, ULK3, PIGQ, TMC6, SLC23A1, ZNF638-IT1, DNAAF8, MIR7-1, RAB5IF, MIR636, SDHAP3, VAMP8,
TAF11, HACL2, RHOBTB2, PAFAH1B3, BMP8B, LRP5, SLC30A1, ZNF235, MRPL55, ARHGAP44, COX14, FUT1, LY6E, DSP, TMEM87A, ZNF865, PPP1CA, FEM1A, ALDH3B2, PCSK6, LOC100130172, TMC4, HYCC2, ARVCF, COL7A1,
RAPGEF1, DIRAS1, A4GALT, ZNF442, DHRS13, SPTBN4, PIM3, LOC100652897, ARHGEF4, FUCA1, PCSK7, SMAD6, ECI1, ATG4D, CXCL16, ZNF302, HLA-F, PHAF1, TNS1, NDRG2, LARGE2, SPATA2L, SUPT5H, CAPN11, FUNDC2,
NFRKB, SPSB3, DMWD, ACACB, EMC10, CD72, KLHDC3, PCDH1, CCDC142, TEN1, LMTK3, WDFY3, TDRD7, INSRR, PRUNE1, ROGDI, UBE2A, ABHD3, C1orf35, ADGRL1, AIFM1, RAET1G, KREMEN2, TMOD4, ZNRF2,
KLF13, DLX4, CABLES2, LARGE1, ATPAF2, POTEI, UCK1, CARMIL3, CSGALNACT1, ZNF813, MIEF2, GNRHR, DNAJC30, PHF2, SLC71A2, TMEM240, ARHGEF37, ZNF713, TIRAP, BCKDHA, TOB1-AS1, ZNF850, DNAAF19, MIR1244-2, C3orf62,
JPT2, LOC100131655, ACE, RC3H2, SLC61A1, CELSR2, CCNQ, F11R, TSTD2, VWA7, SUN2, CMTM1, CMYA5, RNF208, RHOV, LPAR2, ISOC2, EFNB3, EGFL7, PIGG, ACTR3C, LRRC61, RMND5B, GFUS, RASD1,
DLK2, APRG1, HNRNPA3P1, WTIP, SETD1B, ERVK13-1, LGALS9, ZNF408, HDHD3, KCNH2, POLR3H, DOK4, TNK1, MIR3936HG, BRI3BP, PMF1-BGLAP, LOC100506922, PKLR, SIRT7, LOC100630923, CTDSP1, MAOA, SCAMP5, NPR1, CAPS,
SEPTIN6, CBX4, AJM1, MANEAL, ATP6V0B, LOC646214, ZNF461, DUSP2, VPS26B, PLEKHA7, PPP5D1P, TMEM134, BEGAIN, HIP1R, SOWAHD, IER5L, ATP13A2, WDR73, TEDC1, DMPK, GLS2, LOC100506472, TMEM185A, PQBP1, PPP4C,
PAGR1, BCL2L11, PDE4C, SH2D3A, COX6A1, MYO18A, HEXA-AS1, GRID2IP, PIP5KL1, UBL4A, CYP1A1, C9orf43, TGFB3, LRP5L, CLUHP3, SNORA25, LOC100506544, USP38, ASB16, SPRTN, FGFR4, ZFHX3, ZNF136, MKNK1-AS1, NOTUM,
CDKN1A, DAPK1, SFXN5, ZNF79, C1QTNF12, ERCC6L2-AS1, IL6R, H2BC4, TET2, VSIR, SSR4, JAKMIP3, ARHGEF10L, POTEJ, CTBP1, APOL4, WDR13, FGFR3, ANKRD52, GUK1, NUP62, GRIPAP1, LOC401127, SELENOO, ZNF765,
KIAA0930, INTS7, RAPSN, LOC100132731, TAF6L, DENND2D, SLC6A16, PTPN6, RHBDL3, DOK3, OGFRP1, GLA, H1-2, ULK1, TMEM208, SLC8B1, ABCD1, G6PD, UNG, ARHGEF7, CLN6, DEDD2, LIPH, PARD6G-AS1, CRTC1,
ARL6IP1, RASSF2
